Organism: Homo sapiens
Source: Gene Ontology annotations
Aspect: biological process
Evidence codes: IEA electronic annotation

Genes annotated directly (1):
- ITGA4 (integrin subunit alpha 4): involved in, IEA

GO term: clathrin-dependent extracellular exosome endocytosis
The clathrin-mediated endocytosis of an extracellular exosome.
Identifier: GO:1990771
Synonyms: clathrin-mediated extracellular exosome endocytosis; exosome related
Parent terms: is a establishment of vesicle localization; is a clathrin-dependent endocytosis
